GO term: plasma membrane to endosome transport
Species: Gallus gallus
Database: Gene Ontology annotations
Description: Transport of a vesicle from the plasma membrane to the endosome.
Identifier: GO:0048227
Parent terms: is a vesicle-mediated transport
Aspect: biological process
Evidence codes: IBA biological aspect of ancestor; IEA electronic annotation; ISS sequence or structural similarity

Genes annotated directly (7):
- RAB35 (RAB35, member RAS oncogene family): involved in, IEA
- SGSM3 (small G protein signaling modulator 3): involved in, IEA
- SORT1 (sortilin 1): involved in, IEA
- RAB5B (RAB5B, member RAS oncogene family): involved in, ISS
- RAB5C (RAB5C, member RAS oncogene family): involved in, ISS; IEA
- USP6NL (USP6 N-terminal like): involved in, IBA; IEA
- COMMD1 (copper metabolism domain containing 1): involved in, IBA; IEA
